GO0005743 mitochondrial inner membrane
Homo sapiens, miEAA, miRWalk GO mature

microRNAs (153):
hsa-miR-93-3p, hsa-miR-331-3p, hsa-miR-222-3p, hsa-miR-769-5p, hsa-miR-424-3p, hsa-miR-103a-3p, hsa-miR-374b-5p, hsa-miR-191-5p, hsa-miR-1229-3p, hsa-miR-421, hsa-miR-23b-5p, hsa-miR-149-5p, hsa-miR-10b-5p, hsa-miR-196b-5p, hsa-let-7f-5p, hsa-miR-132-3p, hsa-miR-22-3p, hsa-miR-23b-3p, hsa-miR-130b-3p, hsa-miR-27b-3p, hsa-miR-20a-5p, hsa-miR-338-3p, hsa-miR-26a-5p, hsa-miR-1908-5p, hsa-miR-106a-5p,
hsa-miR-455-3p, hsa-miR-125b-5p, hsa-miR-1227-3p, hsa-miR-361-5p, hsa-miR-197-3p, hsa-miR-155-5p, hsa-miR-342-3p, hsa-miR-148a-3p, hsa-miR-100-5p, hsa-miR-195-5p, hsa-miR-766-3p, hsa-miR-17-5p, hsa-miR-183-5p, hsa-miR-92a-3p, hsa-miR-194-5p, hsa-miR-548b-3p, hsa-miR-328-3p, hsa-miR-205-5p, hsa-miR-320b, hsa-miR-182-5p, hsa-miR-425-5p, hsa-miR-122-5p, hsa-let-7d-5p, hsa-miR-17-3p, hsa-miR-320c,
hsa-miR-128-3p, hsa-miR-652-3p, hsa-miR-744-5p, hsa-miR-335-5p, hsa-miR-423-3p, hsa-miR-31-3p, hsa-miR-940, hsa-miR-106b-3p, hsa-miR-93-5p, hsa-miR-10a-5p, hsa-miR-96-5p, hsa-miR-30c-5p, hsa-miR-187-3p, hsa-miR-30b-5p, hsa-miR-615-3p, hsa-miR-101-3p, hsa-miR-31-5p, hsa-miR-148b-3p, hsa-miR-375-3p, hsa-miR-125a-5p, hsa-miR-373-3p, hsa-miR-210-3p, hsa-miR-378a-3p, hsa-miR-425-3p, hsa-miR-18a-5p,
hsa-miR-186-5p, hsa-miR-877-3p, hsa-miR-324-3p, hsa-miR-504-5p, hsa-miR-760, hsa-miR-130b-5p, hsa-miR-1260b, hsa-let-7a-5p, hsa-miR-30a-5p, hsa-miR-23a-3p, hsa-miR-1-3p, hsa-miR-15a-5p, hsa-miR-26b-5p, hsa-miR-146a-5p, hsa-miR-147b-3p, hsa-miR-32-5p, hsa-miR-146b-5p, hsa-miR-935, hsa-miR-30e-5p, hsa-miR-18b-5p, hsa-miR-3198, hsa-miR-185-5p, hsa-miR-125b-2-3p, hsa-miR-503-5p, hsa-miR-18a-3p,
hsa-miR-193b-3p, hsa-miR-1301-3p, hsa-miR-33a-5p, hsa-miR-124-3p, hsa-miR-1226-3p, hsa-miR-145-5p, hsa-miR-99a-5p, hsa-miR-769-3p, hsa-miR-27a-3p, hsa-let-7e-5p, hsa-let-7b-5p, hsa-miR-877-5p, hsa-miR-937-3p, hsa-miR-29b-3p, hsa-miR-21-5p, hsa-miR-505-5p, hsa-miR-29c-3p, hsa-miR-9-5p, hsa-miR-34a-5p, hsa-miR-193a-3p, hsa-miR-671-5p, hsa-miR-324-5p, hsa-miR-215-5p, hsa-miR-214-3p, hsa-miR-15b-5p,
hsa-miR-221-3p, hsa-miR-25-3p, hsa-miR-1296-5p, hsa-miR-196a-5p, hsa-miR-192-5p, hsa-miR-30d-5p, hsa-miR-346, hsa-miR-28-3p, hsa-miR-449c-5p, hsa-miR-92b-3p, hsa-miR-484, hsa-miR-16-5p, hsa-miR-320a-3p, hsa-miR-562, hsa-miR-106b-5p, hsa-miR-7-5p, hsa-miR-423-5p, hsa-miR-590-3p, hsa-miR-370-3p, hsa-let-7c-5p, hsa-miR-339-5p, hsa-miR-501-5p, hsa-miR-296-3p, hsa-miR-24-3p, hsa-miR-98-5p,
hsa-miR-19b-3p, hsa-miR-151a-3p, hsa-miR-342-5p
